Organism: Homo sapiens
Source: Rat Genome Database disease ontology annotations
Evidence codes: IAGP association of genotype and phenotype

Genes annotated directly (3):
- FBN2 (fibrillin 2): IAGP from ClinVar PMID:25326637
- POLG (DNA polymerase gamma, catalytic subunit): IAGP from OMIM; IAGP from ClinVar PMID:11431686; IAGP from ClinVar PMID:11555352; 24 more
- POLGARF (POLG alternative reading frame): IAGP from ClinVar PMID:12210792; IAGP from ClinVar PMID:25741868

Disease: autosomal recessive progressive external ophthalmoplegia 1
A chronic progressive external ophthalmoplegia that has material basis in homozygous or compound heterozygous mutation in the POLG gene on chromosome 15q26.1.
Identifier: DOID:0111522
Synonyms: PEOB1; progressive external ophthalmoplegia with mitochondrial dna deletions, autosomal recessive 1
Parent terms: is a Progressive External Ophthalmoplegia with Mitochondrial DNA Deletions, Autosomal Recessive
